GO term: type II site-specific deoxyribonuclease activity
Species: Homo sapiens
Database: Gene Ontology annotations
Description: Catalysis of the endonucleolytic cleavage of DNA to give specific double-stranded fragments with terminal 5'-phosphates and 3' hydroxyls. Cleavage is dependent on the presence in the DNA of a specific recognition site; cleavage occurs at or very near this recognition site.
Identifier: GO:0009036
Synonyms: type II restriction enzyme activity
Parent terms: is a restriction endodeoxyribonuclease activity; is a DNA endonuclease activity, producing 5'-phosphomonoesters
Aspect: molecular function
Evidence codes: IDA direct assay

Genes annotated directly (1):
- O00370: enables, IDA PMID:8945517
